# lethal congenital contracture syndrome 1

Organism: Xenopus tropicalis
Source: Alliance of Genome Resources disease annotations
Evidence codes: IEA electronic annotation

A lethal congenital contracture syndrome that has material basis in homozygous or compound heterozygous mutation in the mRNA export mediator the GLE1 gene on chromosome 9q34.

Associated genes (1):
- gle1 (GLE1, RNA export mediator): implicated via orthology, IEA based on GLE1 (Hsa), GLE1 (Sce), gle1 (Dre)

Identifier: DOID:0060559
Synonyms: LCCS; LCCS1; lethal autosomal recessive syndrome of multiple congenital contractures; LETHAL CONGENITAL CONTRACTURAL SYNDROME FINNISH TYPE; multiple contracture syndrome, Finnish type
Parent terms: is a lethal congenital contracture syndrome
